Organism: Rattus norvegicus
Source: Alliance of Genome Resources disease annotations
Evidence codes: IEA electronic annotation

Associated genes (1):
- Six1 (SIX homeobox 1): implicated via orthology, IEA based on SIX1 (Hsa)

Disease: autosomal dominant nonsyndromic deafness 23
An autosomal dominant nonsyndromic deafness that is characterized by prelingual onset with high frequency progressive hearing loss and has material basis in mutation in the SIX1 gene on chromosome 14q23.
Identifier: DOID:0110553
Synonyms: autosomal dominant deafness 23; AUTOSOMAL DOMINANT NONSYNDROMIC HEARING LOSS 23; deafness, autosomal dominant nonsyndromic sensorineural 23; DFNA23
Parent terms: is a autosomal dominant nonsyndromic deafness
